Curated Gene Ontology annotations of one organism
Evidence codes: ISS sequence or structural similarity

extracellular region (cellular component, GO:0005576)
- P86673 (Periviscerokinin-1): located in, ISS
- P86674 (Periviscerokinin-2): located in, ISS

Organism: Taumantis sigiana
